Organism: Homo sapiens
Source: Harmonizome dataset GeneSigDB Published Gene Signatures
Set type: PubMedID
Association: gene-PubMedID associations by PubMedID of publication reporting gene signature
Measurement: association by data aggregation

Genes (23):
- TRAP1 (TNF receptor associated protein 1)
- E2F5 (E2F transcription factor 5)
- ETS1 (ETS proto-oncogene 1, transcription factor)
- ABR (ABR activator of RhoGEF and GTPase)
- ARHGAP4 (Rho GTPase activating protein 4)
- RFC4 (replication factor C subunit 4)
- BTK (Bruton tyrosine kinase)
- PARP1 (poly(ADP-ribose) polymerase 1)
- LIG1 (DNA ligase 1)
- HMGA1 (high mobility group AT-hook 1)
- CBX5 (chromobox 5)
- NTHL1 (nth like DNA glycosylase 1)
- ZAP70 (zeta chain of T cell receptor associated protein kinase 70)
- MNDA (myeloid cell nuclear differentiation antigen)
- NFKB1 (nuclear factor kappa B subunit 1)
- CLK2 (CDC like kinase 2)
- SPIB (Spi-B transcription factor)
- RPS11 (ribosomal protein S11)
- PPM1G (protein phosphatase, Mg2+/Mn2+ dependent 1G)
- PCNA (proliferating cell nuclear antigen)
- HSPA5 (heat shock protein family A (Hsp70) member 5)
- TPBG (trophoblast glycoprotein)
- ELF1 (E74 like ETS transcription factor 1)

Gene list: 12429807-Table3
Study: PMID:12429807
Link: http://genesigdb.org/genesigdb/signaturedetail.jsp?signatureId=12429807-Table3
